CDH4 (Homo sapiens): relations recorded in curated interaction databases

CDH4 interacts with ATF1 (BioGRID) [PMID 25192599]; CDH2 (BioGRID/HPRD) [PMID 10662782]; CDK5RAP3 (BioGRID) [PMID 20228063]; CTNNA3 (IntAct/BioGRID) [PMID 28514442, 33961781]; DDX39A (BioGRID) [PMID 32393512]; FUS (BioGRID) [PMID 25192599]; MKRN2 (BioGRID) [PMID 32460013]; MTNR1B (IntAct/BioGRID) [PMID 26514267]; RBPJ (BioGRID) [PMID 36129980]; UBE2I (BioGRID) [PMID 15561718].